HSD17B1 (Homo sapiens): relations recorded in curated interaction databases

HSD17B1 interacts with AFAP1L1 (BioGRID) [PMID 33961781]; ALOX5 (IntAct/BioGRID) [PMID 32296183]; APBA3 (IntAct) [PMID 26948053]; ATP2B2 (BioGRID) [PMID 33961781]; DDX39A (BioGRID) [PMID 32393512]; EMB (BioGRID) [PMID 33961781]; GPD2 (BioGRID) [PMID 33961781]; HMOX1 (BioGRID) [PMID 33961781]; IL5RA (BioGRID) [PMID 33961781]; MCU (BioGRID) [PMID 33961781]; MPZL1 (BioGRID) [PMID 33961781]; NOCT (BioGRID) [PMID 33961781]; PDLIM5 (BioGRID) [PMID 33961781]; PFN1 (BioGRID) [PMID 33961781]; PTEN (BioGRID) [PMID 26561776]; RAB3B (BioGRID) [PMID 33961781]; RAD21 (BioGRID) [PMID 33961781]; RNASEL (BioGRID) [PMID 33961781].